renal cysts and diabetes syndrome
Homo sapiens, GenCC gene-disease validity submissions

Identifier: MONDO:0007669

Genes (1):
- HNF1B (HNF1 homeobox B): definitive (autosomal dominant, ClinGen) PMID:9398836 PMID:12161522; strong (autosomal dominant, Genomics England PanelApp); strong (autosomal dominant, Labcorp Genetics (formerly Invitae)) PMID:9398836 PMID:11085914; supportive (autosomal dominant, Orphanet) PMID:21844708 PMID:22498247; 2 more
